# mes

Organism: Homo sapiens
Source: Harmonizome dataset GeneRIF Biological Term Annotations
Set type: biological term
Association: gene-biological term associations from literature-supported statements describing functions of genes
Measurement: association by literature curation

Genes (9):
CRP, CDKN1B, RARRES2, MMP1, TP53, ALDH1A3, DUSP22, MMP9, FABP1
